microRNA set: DLX2
Species: Homo sapiens
Database: miEAA, miRTarBase mature

microRNAs (29):
- hsa-let-7a-3p
- hsa-let-7b-3p
- hsa-let-7f-1-3p
- hsa-let-7f-2-3p
- hsa-miR-1185-1-3p
- hsa-miR-1185-2-3p
- hsa-miR-1249-5p
- hsa-miR-1296-5p
- hsa-miR-194-3p
- hsa-miR-300
- hsa-miR-324-3p
- hsa-miR-331-3p
- hsa-miR-381-3p
- hsa-miR-4666a-3p
- hsa-miR-4707-5p
- hsa-miR-4766-5p
- hsa-miR-4779
- hsa-miR-4789-5p
- hsa-miR-496
- hsa-miR-5094
- hsa-miR-551b-5p
- hsa-miR-5693
- hsa-miR-6750-5p
- hsa-miR-6781-5p
- hsa-miR-6797-5p
- hsa-miR-6822-5p
- hsa-miR-7106-5p
- hsa-miR-765
- hsa-miR-98-3p
